Organism: Homo sapiens
Source: ChEA3 tissue library, hematopoietic
Content: genes co-expressed with the factor in samples of this tissue

Co-expressed genes (300):
OR5D2P, KRTAP4-5, TRAPPC2P4, RP11-119F7.6, RP11-321E2.11, RP11-589C21.2, RPS29P13, CYCSP41, RP11-701B6.1, AC005539.2, AKAP8P1, RP3-497J21.1, OR10AE3P, FABP12, RP11-686D22.2, RP11-163O19.10, CXADRP1, RP11-170N16.2, TTC21B, CDC42EP3, CH17-125A10.1, TBC1D2B, PLAC9, GCHFR, OR5J2,
MTND4P20, MRPS35P3, GSG1L2, CDK11B, IQCF5, RP11-528A4.3, CPO, TCEA1P1, AC013269.5, CTD-2613O8.1, RP11-775A1.2, RP11-12D5.4, RP11-467N20.11, RP11-124D2.1, AJ239321.3, ZNF90P2, TBC1D3P6, UBQLN4P2, RP11-350E12.6, UNC93B8, RP11-419L20.2, AC016831.3, RP11-83M16.4, RPSAP68, IFITM5,
ANKRD60, RP4-631H13.5, OR52E8, CTD-2008P7.5, GPR42, OR5A1, RSAD1, RP11-726G23.6, RP11-96K14.1, OR5J7P, RP11-6F2.3, CA5AP1, OR5G4P, RP11-60C6.8, RP11-294C11.7, BTG4, HDAC1P2, MNT, FDPSP5, IL17REL, RP11-382M14.1, RP11-349G13.1, FAR1, DPRXP5, RP11-325K19.6,
RCVRN, RP11-844P9.4, RHBDF2, AC010412.1, AC022405.1, GAPDHP26, RCBTB2P1, OR52J3, BTF3P15, OTOG, GLRXP1, NOTCH2, FFAR3, RP11-221H10.2, RP11-507M3.1, LINC02881, FADS2B, RPL30P12, RP11-395G17.1, AC073869.2, KRT3, MYH2, VN1R104P, NPY4R, CTB-113I20.1,
RP11-229P13.27, YES1, PDCL3P7, RP4-803A2.2, OR2V1, HYAL6P, RP11-455B2.9, RAB43, GARIN1B, OR4K5, SERPINB9, FAM162B, SCNM1, HSPE1P12, AC012671.2, GPRIN2, AC144838.3, KRT24, CTC-278L1.1, NOD2, NUDT19P5, NBPF12, PRB2, AC004987.9, PCDHB17P,
NPY4R2, CBX1P1, RBMXL2, RP11-736K12.1, SNF8, FOXN4, OR2A42, GGTLC5P, MROH5, TADA2B, NOC2LP2, RPL32P3, LY75, HNRNPA1P69, RPS23P6, NPM1P2, FDPSP1, FDPSP8, GLDCP1, RP11-609L3.1, RP11-707M1.7, RP11-242C24.3, AACSP1, SMLR1, MTX1,
RARRES2P5, TAF9BP2, TRIM64FP, MGAT4EP, IMPG1, P2RX6, RP11-96C23.12, PRR13P7, CTD-2309H9.4, TRBV7-3, SPHKAP, DAND5, ENPP7P7, PANX2, WDR87, TMSB4XP2, PRB3, NECAB2, RASSF8, SNRNP27, CCM2L, LONRF2P2, HADHAP1, PIRT, RPL23AP76,
RPSAP53, SEC63, LRRC37A12P, RPS11P1, MFHAS1, DDX43P2, B3GAT3P1, NFXL1, GAPDHP71, POM121L3P, GAPDHP24, ALG11, COX5BP8, RP5-849H19.2, RP1-28C20.1, CLN3, TMEM89, CLUHP11, COPS9, RP11-157F20.1, GSG1, SLC9A3P2, GAPDHP68, OR4A44P, SRP54,
OR4K11P, RP11-313H3.1, CEP295, IL17A, CCDC178, RP1-73A14.1, AKT2, RP11-498M14.1, CHAMP1, RP5-1116H23.1, RAD51AP2, RP11-548K12.12, TLR12P, PCMTD1P7, HAUS4P1, ACTR1A, RP11-435I10.5, RP5-1189B24.1, KARS1P2, THAP2, AC009963.6, AIFM3, MMP13, OVOL3, ATP5MC1P7,
HIPK4, RP11-557C9.1, OR7E26P, RP11-480I12.9, SLC24A4, OR6C72P, CPVL, ACTR10, GAPDHP47, SULT6B1, RP11-486E2.1, FDPSP4, OR13G1, PMCHL2, BCL2L15, AC007560.1, PAICSP2, ZWILCH, MPPE1P1, KRT8P50, GAPDHP33, RP11-822E23.6, GMEB1, GPATCH8, RHOT1P3,
PLEKHH1, FAM153CP, SUPT20HL2, PCDH19, VGLL4, OR11G2, CTB-179I1.1, RBMXL3, FAM197Y2, WFDC13, TSSC4, ARF1P1, DNAJA3, CCDC140, EIF3B, MTND4P8, EPCIP, FAM197Y8, LRRC15, AC131263.1, RP11-483G21.3, PDLIM3, RP11-115M14.1, RP11-435I10.4, AC145141.1,
TXK, GFOD3P, OR8Q1P, FEM1AP2, CTC-295J13.3, TOP3B, MYD88, PNPLA3, TCF3P1, SPATA31F2P, SLC25A11, FDPSP2, NCBP3, SLC35E2A, SUMO3, RP11-89A16.1, TPM3P4, AC023491.2, AC006461.2, TRIM17, ABCC12, MYCBPAP, RXRA, RCC2P1, AC080002.1

Transcription factor: PAX7 (paired box 7)
